Organism: Mus musculus
Source: Gene Ontology annotations
Aspect: cellular component
Evidence codes: IEA electronic annotation; ISO sequence orthology; ISS sequence or structural similarity

Genes annotated directly (1):
- Snx10 (sorting nexin 10): located in, ISS; IEA; ISO

Further genes annotated to more specific terms (2):
Gripap1, Snx1

GO term: extrinsic component of endosome membrane
The component of an endosome membrane consisting of gene products and protein complexes that are loosely bound to one of its surfaces, but not integrated into the hydrophobic region.
Identifier: GO:0031313
Parent terms: is a extrinsic component of organelle membrane; part of endosome membrane
Child terms with annotated genes: extrinsic component of postsynaptic endosome membrane (2)
